cell leading edge
Xenopus laevis, Gene Ontology annotations

The area of a motile cell closest to the direction of movement.

Identifier: GO:0031252
Synonyms: front of cell; leading edge of cell
Parent terms: is a cellular anatomical structure
Child terms with annotated genes: ruffle (52); lamellipodium (78); leading edge membrane (43)
Aspect: cellular component
Evidence codes: IEA electronic annotation; ISS sequence or structural similarity

Genes annotated directly (3):
- ddx3x.S (DEAD-box helicase 3 X-linked S homeolog): located in, ISS
- actn1.L (actinin alpha 1 L homeolog): located in, ISS
- actn1.S (actinin alpha 1 S homeolog): located in, ISS

Genes annotated directly: located in, IEA (4):
fscn1.L fscn1.S iqgap1.L iqgap1.S

Further genes annotated to more specific terms (121):
abi1.L, abi1.S, abi2.L, abi2.S, abitram.S, acta1.L, acta2.S, actc1.L, aif1l.L, akt2.L, akt2.S, antxr1.L, antxr1.S, appl1.L, appl1.S, appl2.L, arf6.2.L, arf6.2.S, arf6.L, arf6.S, arhgap45.L, arhgef6.L, arhgef6.S, arhgef7.L, arhgef7.S,
atp6ap2.L, atp6ap2.S, baiap2.L, cdc42bpa.L, cdc42bpa.S, cdc42bpb.L, cdk5.L, cttn.L, cttn.S, dagla.L, dagla.S, dbnl.L, dbnl.S, dgkz.S, dpp4.S, enah.L, enah.S, eps8.L, eps8.S, erbb2.L, erbb2.S, evl.L, evl.S, fap.L, gper1.L,
gper1.S, ilk.S, inppl1a.L, itgb1.L, itgb1.S, itgb1bp1.S, itgb3.L, itsn1.L, kitlg.L, kitlg.S, MGC75582.L, mtm1.L, mtm1.S, mtmr1.L, mtmr2.L, mtmr2.S, mtmr9.L, mtmr9.S, myo1c.L, myo1c.S, myo6.L, myo6.S, nckap1.L, nherf1.L, nherf1.S,
nrbp1.L, nrbp1.S, pacsin1.S, pacsin2.S, palld.L, palld.S, pdlim4.L, pdlim4.S, phactr4.L, phactr4.S, pkn2.L, pkn2.S, plce1.L, plcg1.L, plcg1.S, psd.S, pstpip1.L, pstpip1.S, ptk2b.S, ralbp1.S, ripor2.L, ripor2.S, rock1.L, rock1.S, scin.L,
sh3bgrl3.L, sh3bgrl3.S, sh3rf1.L, sh3rf1.S, shisa9.L, shisa9.S, snx1.L, snx2.L, snx2.S, spef1.S, stmn2.L, stmn2.S, swap70.L, swap70.S, tesc.L, tesc.S, them4.L, trpv1.S, vasp.L, vil1.L, vil1.S
